Organism: Homo sapiens
Source: Enrichr library lncHUB lncRNA Co-Expression
Set type: genes whose expression correlates most with the named gene across public RNA-seq samples
Resource: https://amp.pharm.mssm.edu/lnchub/

Genes (100):
ABHD14A-ACY1 ACADM ACOT11 ACY1 ADGRF3 AIF1L ALDH6A1 AMFR AQP2 ARHGAP24 ATP1A1 ATP1B1 ATP5F1A AVPR2 AXDND1 BICDL1 BKGD BMP6 BSND CASR CDH16 CDKL1 CGNL1 CLCN5 CLCNKA
CLCNKB CLDN10 CLDN19 COBLL1 CYFIP2 CYS1 DMAC2L DNAJC11 DUSP9 EGF EMX1 ESRRB ESRRG FAM151A FECH FXYD2 FXYD4 FXYD6-FXYD2 GPAT3 HELT HOXD8 HSD11B2 HSPA2 KCNJ1 KNG1
MAL MFAP3L MIOX MPC1 MRPS6 NPHS1 NPHS2 NTN4 NUAK2 OVCH2 PAQR5 PDE1A PFKFB3 PLCL1 PPP1R1A PRKN PRR35 PTGER1 PTGER3 RANBP3L RAP1GAP RNF212B SCNN1G SIM1 SLC12A1
SLC12A3 SLC14A2 SLC16A12 SLC34A3 SLC5A3 SLC60A1 SLC6A12 SLC7A13 SLC9A3 SLC9A4 SMIM5 SPTBN2 TEK TFCP2L1 TMEM174 TMEM207 TMEM213 TMEM52B TMEM72 TSPAN33 UMOD USP2 UXS1 WNK4 WNT9B

Set: LINC02437
